enteric smooth muscle cell differentiation
Rattus norvegicus, Gene Ontology annotations

The process in which a relatively unspecialized cell acquires specialized features of a smooth muscle cell of the intestine.

Identifier: GO:0035645
Synonyms: intestinal smooth muscle cell differentiation
Parent terms: is a smooth muscle cell differentiation; part of digestive tract development
Aspect: biological process
Evidence codes: IEA electronic annotation; ISO sequence orthology

Genes annotated directly (1):
- Ednrb (endothelin receptor type B): involved in, IEA; ISO
